# GO0008354 germ cell migration

Organism: Rattus norvegicus
Source: miEAA, miRWalk GO mature

microRNAs (2):
- rno-miR-124-3p
- rno-miR-29b-3p
